Relations of Homo sapiens ESD in curated interaction databases, through Pathway Commons

ESD interacts with ABAT (BioGRID) [PMID 26344197]; ACADM (BioGRID) [PMID 35271311]; ACE2 (BioGRID) [PMID 36057605]; ACO2 (BioGRID) [PMID 26344197, 35831314]; ACTC1 (BioGRID) [PMID 30890647]; ACTR2 (BioGRID) [PMID 35271311]; ADH5 (BioGRID) [PMID 26344197]; AGR2 (BioGRID) [PMID 30575818]; ALDH1B1 (BioGRID) [PMID 26344197]; ALDH2 (BioGRID) [PMID 26344197]; ALDH4A1 (BioGRID) [PMID 26344197]; ALDH8A1 (BioGRID) [PMID 26344197]; AR (BioGRID) [PMID 35785414]; BAP1 (BioGRID) [PMID 35446349]; BRD4 (BioGRID) [PMID 32416067]; CAV1 (IntAct/BioGRID) [PMID 31980649]; CDKL3 (IntAct/BioGRID) [PMID 32707033]; CRK (IntAct/BioGRID) [PMID 25814554]; DCTN1 (BioGRID) [PMID 35271311]; DDA1 (IntAct/BioGRID) [PMID 20562859]; DIAPH2 (BioGRID) [PMID 35271311]; FAXC (BioGRID) [PMID 26344197]; FN1 (BioGRID) [PMID 19738201]; FSD2 (IntAct/BioGRID) [PMID 25416956, 31515488, 32296183, 33961781]; GAA (BioGRID) [PMID 26344197].
ESD interacts with GAPDH (BioGRID) [PMID 35271311]; GPI (BioGRID) [PMID 26344197]; GRB2 (IntAct/BioGRID) [PMID 18230642, 18624398]; GUK1 (BioGRID) [PMID 35831314]; GYG1 (BioGRID) [PMID 26344197]; HDAC1 (IntAct/BioGRID) [PMID 23752268]; HEATR3 (BioGRID) [PMID 35271311]; HLA-B (IntAct) [PMID 17353931]; HMGCL (BioGRID) [PMID 35831314]; HSPE1 (BioGRID) [PMID 26344197]; LONP1 (BioGRID) [PMID 35271311]; LRRK2 (IntAct/BioGRID) [PMID 31046837]; MAP3K7 (IntAct/BioGRID) [PMID 32707033]; MBNL1 (BioGRID) [PMID 35271311]; MCC (IntAct) [PMID 17353931]; MDH1 (BioGRID) [PMID 22939629, 26344197]; MYDGF (BioGRID) [PMID 35831314]; MYLK (IntAct/BioGRID) [PMID 32707033]; MYLK4 (IntAct/BioGRID) [PMID 32707033]; NAA40 (BioGRID) [PMID 33916271]; NANP (BioGRID) [PMID 26344197]; NDUFA3 (BioGRID) [PMID 35271311]; NTRK1 (BioGRID) [PMID 25921289]; OAT (BioGRID) [PMID 26344197]; OTUB1 (IntAct) [PMID 26752685].
ESD interacts with PDCD6IP (BioGRID) [PMID 26344197]; PIKFYVE (BioGRID) [PMID 35271311]; PITPNB (BioGRID) [PMID 26344197]; PLCG2 (IntAct/BioGRID) [PMID 25814554]; PPIL1 (BioGRID) [PMID 35831314]; PRKD2 (IntAct/BioGRID) [PMID 32707033]; PRKN (BioGRID) [PMID 35256949]; RAB34 (BioGRID) [PMID 30021884]; RAE1 (BioGRID) [PMID 26344197]; RIGI (BioGRID) [PMID 32513696]; RIPK4 (IntAct/BioGRID) [PMID 32707033]; SAR1B (BioGRID) [PMID 35271311]; SMARCB1 (IntAct) [PMID 30108113]; TKT (BioGRID) [PMID 26344197]; TKTL2 (BioGRID) [PMID 26344197]; TPI1 (BioGRID) [PMID 26344197]; TRAF6 (IntAct) [PMID 17353931]; TRAP1 (BioGRID) [PMID 35271311]; TRIM67 (BioGRID) [PMID 36215168]; UBE2L3 (BioGRID) [PMID 35831314]; UFM1 (BioGRID) [PMID 26344197]; UGP2 (BioGRID) [PMID 35831314]; UQCRB (BioGRID) [PMID 35271311]; VCAM1 (IntAct) [PMID 22623428]; ZRANB1 (BioGRID) [PMID 35944360].